Organism: Macaca mulatta
Source: Gene Ontology annotations
Aspect: biological process
Evidence codes: IEA electronic annotation

Genes annotated directly (1):
- RANBP3L (RAN binding protein 3 like): involved in, IEA

GO term: mesenchymal cell differentiation involved in bone development
The process in which relatively unspecialized cells acquire specialized structural and/or functional features that characterize the mesenchymal cells of bone as it progresses from its formation to the mature state.
Identifier: GO:1901706
Parent terms: is a mesenchymal cell differentiation; part of bone development
